Set: GABRA3
Species: Homo sapiens
Database: Enrichr library BioPlex 2017
Set type: proteins that physically interact with the named protein or belong to its complex
Resource: http://bioplex.hms.harvard.edu/

Genes (17):
POMT1, GLRB, WLS, SPCS1, ABCA7, ALG9, TUSC3, SEC11C, TMEM131, GPAA1, TTC17, EDA, HLA-C, TMEM59L, SLC47A1, GABRA5, AMIGO1
